Organism: Homo sapiens
Source: Harmonizome dataset Pathway Commons Protein-Protein Interactions
Set type: interacting protein
Association: protein-protein associations from low-throughput or high-throughput protein-protein interaction data
Measurement: association by data aggregation

Genes (23):
RBBP8 RPA1 PMS2 MLH1 UBC RAD51 UBD CIAO1 LMNA BRCA1 PMS1 CIAO2B ABRAXAS1 HNRNPC UIMC1 BRCA2 PALB2 HNF4A BLM CIAO3 MMS19 TOPBP1 BARD1

Gene list: BRIP1
BRCA1 interacting protein C-terminal helicase 1. The protein encoded by this gene is a member of the RecQ DEAH helicase family and interacts with the BRCT repeats of breast cancer, type 1 (BRCA1). The bound complex is important in the normal double-strand break repair function of breast cancer, type 1 (BRCA1). This gene may be a target of germline cancer-inducing mutations. [provided by RefSeq, Jul 2008] (NCBI Entrez Gene Database, 83990)
Link: http://www.ncbi.nlm.nih.gov/gene/83990
